# Suppression of Caspase Activity in Cancer

Organism: Homo sapiens
Source: Enrichr library Elsevier Pathway Collection
Set type: genes taking part in a curated pathway
Resource: http://www.transgene.ru/disease-pathways/

Genes (46):
- ACIN1 (apoptotic chromatin condensation inducer 1)
- AIFM1 (apoptosis inducing factor mitochondria associated 1)
- APAF1 (apoptotic peptidase activating factor 1)
- APP (amyloid beta precursor protein)
- ARHGEF3 (Rho guanine nucleotide exchange factor 3)
- BAX (BCL2 associated X, apoptosis regulator)
- BID (BH3 interacting domain death agonist)
- BIRC2 (baculoviral IAP repeat containing 2)
- BIRC3 (baculoviral IAP repeat containing 3)
- BIRC5 (baculoviral IAP repeat containing 5)
- BIRC6 (baculoviral IAP repeat containing 6)
- BIRC7 (baculoviral IAP repeat containing 7)
- BIRC8 (baculoviral IAP repeat containing 8)
- CASP1 (caspase 1)
- CASP10 (caspase 10)
- CASP3 (caspase 3)
- CASP4 (caspase 4)
- CASP5 (caspase 5)
- CASP6 (caspase 6)
- CASP7 (caspase 7)
- CASP8 (caspase 8)
- CASP9 (caspase 9)
- CFLAR (CASP8 and FADD like apoptosis regulator)
- CTNNB1 (catenin beta 1)
- CYCS (cytochrome c, somatic)
- DCC (DCC netrin 1 receptor)
- DFFA (DNA fragmentation factor subunit alpha)
- DFFB (DNA fragmentation factor subunit beta)
- DIABLO (diablo IAP-binding mitochondrial protein)
- ENDOG (endonuclease G)
- GAS2 (growth arrest specific 2)
- GSN (gelsolin)
- HIF1A (hypoxia inducible factor 1 subunit alpha)
- HTRA2 (HtrA serine peptidase 2)
- LMNA (lamin A/C)
- LMNB1 (lamin B1)
- MITF (melanocyte inducing transcription factor)
- NFKB1 (nuclear factor kappa B subunit 1)
- NTN1 (netrin 1)
- PARP1 (poly(ADP-ribose) polymerase 1)
- ROCK1 (Rho associated coiled-coil containing protein kinase 1)
- SPTAN1 (spectrin alpha, non-erythrocytic 1)
- STAT3 (signal transducer and activator of transcription 3)
- TP53 (tumor protein p53)
- XAF1 (XIAP associated factor 1)
- XIAP (X-linked inhibitor of apoptosis)
